Organism: Homo sapiens
Source: Enrichr library Cancer Cell Line Encyclopedia
Set type: genes highly expressed in a cancer cell line relative to other lines
Resource: https://portals.broadinstitute.org/ccle/home

Genes (201):
A2M ABCA8 ABCB4 ABL2 ACAN ACSM5 ADD1 AIM2 ALG8 ARHGEF11 ASPNAT ATOH8 B3GAT1 BCAS3 BEST1 BIRC7 C10orf90 C4orf54 CADM4 CAPN3 CASQ2 CBX3 CCDC81 CCDC90B CCL18
CD36 CDH19 CFI CHI3L2 CHRDL2 CLCN4 CNP COLEC11 CRELD2 CRIPAK CTBP1 CTBP1-DT CTCFL DGAT2 EDNRB EMSY EN2 EXOC3 EXOC3-AS1 EXTL1 FAM167B FAM53A FANCB FBLN2 FBXL7
FGFBP2 FOXD3 FOXF1 FRMPD3 FZD4 FZD9 GDNF GPR146 GPR3 GRK4 GUCY1A2 H1-9P HLA-DOA HLA-DQA1 HLA-DRB6 HNRNPA2B1 HPS5 HS6ST3 HSPB2 HTT IFITM10 IGHMBP2 IGSF5 IL1RAPL1 IL24
INPP5F INSL6 INTS1 INTS4 IRX1 KCNK15 KIF17 KIF6 KLHL35 LANCL2 LETM1 LGI4 LINC00310 LINC00327 LINC00518 LINC02915 LMBRD2 LOC100128653 LOC100128750 LOC100129662 LOC100505500 LOC100506368 LOC100506459 LOC100507311 LOC100507364
LOC100507466 LOC100507516 LOC100509205 LOC151534 LOC257396 LOC283547 LOC284561 LOC285000 LOC339400 LOC401068 LOC648987 LTO1 MAEA MAF MCF2L MDGA2 MECP2 MEGF10 MFSD12 MOCS2 MOG MOSPD2 MPZ MTMR9LP MYLK4
NDP NDUFS4 NELFA NIM1K NKAIN3 NLGN4Y NOP14 NOX4 NSD2 NTNG2 NUDT10 NXF3 OCA2 OPCML PABPC5 PCDHB4 PDE1C PELO PKNOX2 PLEKHB1 PLEKHS1 PLP1 PLXNB3 POLR1F PPP1R12B
PPP1R3F PRELP PTCHD4 RAB9B RAI2 RENBP RFTN2 RHOJ RIMOC1 RNASE1 ROPN1 RSF1 S100B SDK1 SEC61G SH3BP2 SHC4 SHROOM4 SLBP SLC22A11 SLC23A2 SLC28A3 SLC39A12 SLCO2B1 SLITRK2
SOX10 SPATA22 SYNGR1 TACC3 TCAM1P TF TMEM129 TMPRSS5 TMTC2 TPCN2 TRPM3 TSPAN11 TSPYL2 TTC33 TXK TYR USP51 UVRAG UVRAG-DT UVSSA VPS13D WDR70 WNT11 XK ZNF503-AS1
ZNF536

Gene set: HS852T SKIN
